GO term: antigen processing and presentation of endogenous peptide antigen via MHC class Ib via ER pathway, TAP-dependent
Species: Gallus gallus
Database: Gene Ontology annotations
Description: The process in which an antigen-presenting cell expresses a peptide antigen of endogenous origin on its cell surface in association with an MHC class Ib protein complex following intracellular transport via a TAP (transporter associated with antigen processing) pathway. The peptide is typically a fragment of a larger endogenous protein which has been degraded within the cell and is dependent on TAP transport from the cytosol to ER for association with the MHC class Ib molecule. Class Ib here refers to non-classical class I molecules, such as those of the HLA-E gene family.
Identifier: GO:0002489
Synonyms: endogenous peptide antigen processing and presentation via MHC class Ib via ER pathway, TAP-dependent; TAP-dependent antigen processing and presentation of endogenous peptide antigen via MHC class Ib via ER pathway; TAP-dependent endogenous peptide antigen processing and presentation via MHC class Ib via ER pathway
Parent terms: is a antigen processing and presentation of endogenous peptide antigen via MHC class Ib via ER pathway
Aspect: biological process
Evidence codes: IEA electronic annotation

Genes annotated directly (1):
- TAP2 (transporter 2, ATP binding cassette subfamily B member, MHCB region): involved in, IEA
